Disease: Congenital Pulmonary Lymphangiectasia
Species: Rattus norvegicus
Database: Rat Genome Database disease ontology annotations
Identifier: DOID:9006458
Synonyms: CPL; pulmonary cystic lymphangiectasis; pulmonary lymphangiectasia; pulmonary lymphangiomatosis
Parent terms: is a lung disease; is a Lymphangiectasis
Evidence codes: ISO sequence orthology

Genes annotated directly (1):
- Abca3 (ATP binding cassette subfamily A member 3): ISO from ClinVar PMID:25741868
